Organism: Sus scrofa
Source: Gene Ontology annotations
Aspect: biological process
Evidence codes: IBA biological aspect of ancestor; IEA electronic annotation

Genes annotated directly (5):
- AFG3L2 (AFG3 like matrix AAA peptidase subunit 2): involved in, IBA; IEA
- ATP23 (ATP23 metallopeptidase and ATP synthase assembly factor homolog): involved in, IBA
- OMA1 (OMA1 zinc metallopeptidase): involved in, IEA
- SPG7 (SPG7 matrix AAA peptidase subunit, paraplegin): involved in, IBA; IEA
- STOML2 (stomatin like 2): involved in, IEA

GO term: mitochondrial protein processing
The peptide cleavage of mitochondrial proteins, including cleavage contributing to their import.
Identifier: GO:0034982
Parent terms: is a protein processing
